Organism: Mus musculus
Source: miEAA, KEGG mature

microRNAs (108):
- mmu-miR-211-5p
- mmu-miR-34b-5p
- mmu-miR-362-3p
- mmu-miR-1904
- mmu-miR-362-5p
- mmu-miR-126a-3p
- mmu-miR-666-3p
- mmu-miR-466o-3p
- mmu-miR-466p-5p
- mmu-miR-741-3p
- mmu-miR-10a-5p
- mmu-miR-544-3p
- mmu-miR-181b-5p
- mmu-miR-1198-5p
- mmu-miR-327
- mmu-miR-378a-3p
- mmu-miR-541-5p
- mmu-miR-3098-3p
- mmu-miR-122-5p
- mmu-miR-709
- mmu-miR-124-3p
- mmu-let-7b-5p
- mmu-miR-344f-3p
- mmu-miR-466d-3p
- mmu-miR-712-5p
- mmu-miR-665-3p
- mmu-miR-1b-5p
- mmu-miR-1969
- mmu-miR-204-5p
- mmu-miR-329-3p
- mmu-miR-297b-3p
- mmu-miR-669m-3p
- mmu-miR-1955-3p
- mmu-miR-153-3p
- mmu-miR-296-3p
- mmu-miR-466f-3p
- mmu-miR-15a-5p
- mmu-miR-876-5p
- mmu-miR-381-3p
- mmu-miR-3089-5p
- mmu-miR-384-3p
- mmu-miR-511-3p
- mmu-miR-873a-5p
- mmu-miR-125b-5p
- mmu-miR-190a-5p
- mmu-miR-208a-5p
- mmu-miR-706
- mmu-miR-145a-5p
- mmu-miR-103-3p
- mmu-miR-466p-3p
- mmu-miR-466a-5p
- mmu-miR-466n-3p
- mmu-miR-539-3p
- mmu-miR-149-5p
- mmu-miR-339-5p
- mmu-miR-5119
- mmu-miR-483-5p
- mmu-miR-203-3p
- mmu-miR-155-3p
- mmu-miR-3572-3p
- mmu-miR-466k
- mmu-miR-466a-3p
- mmu-miR-5101
- mmu-miR-804
- mmu-miR-466i-3p
- mmu-miR-19b-3p
- mmu-miR-466b-3p
- mmu-miR-878-5p
- mmu-miR-669b-5p
- mmu-miR-3071-5p
- mmu-miR-466e-3p
- mmu-miR-10b-5p
- mmu-miR-99b-5p
- mmu-miR-143-3p
- mmu-miR-223-3p
- mmu-miR-155-5p
- mmu-miR-466i-5p
- mmu-miR-466l-3p
- mmu-miR-216a-5p
- mmu-miR-370-3p
- mmu-miR-351-5p
- mmu-miR-467f
- mmu-miR-466l-5p
- mmu-miR-1187
- mmu-miR-466c-3p
- mmu-miR-467g
- mmu-miR-466d-5p
- mmu-miR-9-5p
- mmu-miR-26a-5p
- mmu-miR-7b-5p
- mmu-miR-297a-5p
- mmu-miR-298-5p
- mmu-miR-181a-5p
- mmu-miR-758-3p
- mmu-miR-19a-3p
- mmu-miR-188-5p
- mmu-miR-669f-3p
- mmu-miR-29a-3p
- mmu-miR-425-5p
- mmu-miR-466m-3p
- mmu-miR-1195
- mmu-miR-466e-5p
- mmu-miR-96-3p
- mmu-miR-136-5p
- mmu-miR-340-5p
- mmu-miR-139-5p
- mmu-miR-3095-5p
- mmu-miR-324-3p

microRNA set: Type II diabetes mellitus
